multicellular organismal-level water homeostasis
Xenopus laevis, Gene Ontology annotations

A chemical homeostatic process involved in the maintenance of a steady state level of water within extracellular body fluids, such as blood, xylem or phloem, of a multicellular organism. This is distinct from maintenance of cellular homeostasis, which occurs within a cell.

Identifier: GO:0050891
Synonyms: multicellular organismal water homeostasis
Parent terms: is a regulation of body fluid levels; is a multicellular organismal-level chemical homeostasis
Child terms with annotated genes: renal water homeostasis (1)
Aspect: biological process
Evidence codes: ISS sequence or structural similarity

Genes annotated directly: acts upstream of or within, ISS (4):
- cftr.L (cystic fibrosis transmembrane conductance regulator L homeolog)
- scnn1a.L (sodium channel, non voltage gated 1 alpha subunit L homeolog)
- scnn1b.L (sodium channel, non voltage gated 1 beta subunit L homeolog)
- scnn1g.L (sodium channel, non voltage gated 1 gamma subunit L homeolog)

Further genes annotated to more specific terms (1):
has2.S
